KYSE70
Homo sapiens, Harmonizome dataset CCLE Cell Line Gene CNV Profiles

disease: carcinoma, squamous cell (Cell Line Ontology, CLO_0007137)

Set type: cell line
Association: gene-cell line associations by copy number variation of gene across cell lines
Measurement: copy number variation by microarray

High copy number (452):
MIR604, LYZL1, ENOSF1, LINC00837, TYMS, LRRC37A6P, LINC00470, PTCHD3P1, ADCYAP1, YME1L1, BAMBI, MIR938, ACBD5, CLUL1, TYMSOS, MASTL, LOC100507634, WAC, YES1, WAC-AS1, USP24, RAB18, PTCHD3, MKX, MFN1,
GNB4, ZNF639, KCNMB3, USP13, PEX5L, MRPL47, NDUFB5, ACTL6A, SVIL, GPR158-AS1, MPP7, PIK3CA, MYO3A, FAM238A, PDSS1, GAD2, APBB1IP, FAM238B, ANKRD26, ODAD2, CYB5R5, MRPL37, MIR4781, TMEM59, BSND,
TMEM61, MIR4426, CDCP2, TCEANC2, LDLRAD1, PCSK9, TTC4, PARS2, CCZ1B, DHCR24, MROH7, MROH7-TTC4, LRRC42, GRIN3A, ABI1, PARL, MAP6D1, SSBP3, TTC22, EMILIN2, NDC80, CBX3P2, LPIN2, LOC727896, METTL4,
MON1B, FAM151A, TTC14, CCDC39, KLHL24, YEATS2, TRA2B, IGF2BP2-AS1, LOC253573, DGKG, ETV5, PRTFDC1, THNSL1, ENKUR, MAP3K13, NMRAL2P, ACOT11, EHHADH-AS1, EHHADH, GPR158, PLCB1, DNAJC19, FXR1, SMCHD1, MYOM1,
TRAM1L1, ADIPOQ-AS1, ARHGAP21, KLHL6, IGF2BP2, NAALADL2, LINC02393, SENP2, DLGAP1-AS5, DLGAP1-AS3, TMEM41A, LIPH, SNORD2, ADIPOQ, KNG1, ATP11B, LAMP3, B3GNT5, DCUN1D1, MCCC1, SNHG33, MCF2L2, DNAJB11, FETUB, AHSG,
RTP1, CRYGS, TBCCD1, MYL12A, MYL12B, EPHB3, MAGEF1, ST6GAL1, SNORD66, CHRD, THPO, POLR2H, CLCN2, FAM131A, GNG2, MIR1248, SNORA63, SNORA81, SNORA4, OR4F17, TGIF1, DVL3, ABCF3, HTR3D, ABCC5-AS1,
AP2M1, EIF2B5, ABCC5, HTR3E, VWA5B2, MIR1224, ALG3, CAMK2N2, ECE2, DLGAP1-AS1, PSMD2, EIF4G1, RTP4, RPL39L, MASP1, SST, RTP2, LOC100131635, BCL6, VPS8, C3orf70, FLJ46066, SOX2-OT, SOX2, KIAA1217,
LINC00507, RFC4, EIF4A2, NME7, HTR3C, NRP1, MIR383, LYZL2, MAP3K8, JCAD, MTPAP, ZNF438, CFAP20DC, ITGB1, DLGAP1, LINC00838, KIF5B, LOC100130417, NOC2L, EFHC1, PAQR8, LOC730101, TRAM2, TMEM14A, SFTPC,
LGI3, REEP4, BMP1, LPP-AS2, FLJ42393, ZEB1-AS1, ARHGAP12, GSTA3, GSTA4, CILK1, FBXO9, UHRF2, IL33, DOC2B, GSTA7P, GLDC, GSTA5, SAMD11, GSTA1, MIR206, IL17A, IL17F, MIR133B, MCM3, HRG,
PHYHIP, POLR3D, MIR320A, PIWIL2, CIMAP2, GCM1, NUDT18, HR, SLC39A14, SGCZ, LINC01002, LOC100288069, TPD52L3, MIR4665, RANBP6, GABRG1, PARD3, MIR4486, NAV2-AS4, THOC3, CSRP3, E2F8, NAV2-AS5, ZDHHC13, MRGPRX2,
KDM4C, STX17, FHIP2B, ERP44, STX17-AS1, LPP, TEX10, ZEB1, GABRA2, EPC1, FAM41C, MLANA, ERMP1, BRD10, LOC100126784, MIR4694, LINC00115, DMTN, DBX1, LINC01128, RIC1, PKHD1, PPP3CC, STAG3L4, PMS2P4,
LPA, GNPDA2, GUF1, YIPF7, NR4A3, INVS, SLC6A5, PTCH1, DMBT1, HTATIP2, FEZF2, PTPRG-AS1, PRMT3, CASP3, CENPU, MIR378D1, LOC285484, WFS1, JAKMIP1, PTPN5, CEP15, FANCF, LINC01587, EVC2, SLC17A6,
TBL1XR1, S100P, BLOC1S4, MRFAP1L1, EVC, GRID1, ANO5, MAN2B2, MRFAP1, LOC93622, TMEM86A, KCTD8, LINC00698, CCDC179, SVIP, GAS2, MISFA, SPTY2D1, LDHAL6A, TSG101, UEVLD, IGSF22, TPH1, TYRP1, CRMP1,
PPP2R2C, LDHC, FAM238C, MAGI1-AS1, SAA3P, MRGPRX3, HPS5, SAA1, KCNC1, MYOD1, SAA2-SAA4, MRGPRX4, SAA2, SAA4, LOC494141, SERGEF, SAAL1, NAV2, LURAP1L, CCSER1, GTF2H1, KCNJ11, ABCC8, NCR3LG1, CTR9,
EIF4G2, SNORD97, IRAG1, USH1C, OR7E14P, FOCAD, LDHA, SORCS3, EBLN2, ZBED5, NUCB2, PIK3C2A, ZBED5-AS1, RPS13, CFAP58, SNTN, THOC7, C3orf49, SGCB, LINC00870, LRRC66, SAXO1, KBTBD8, SYNPR, MIR4272,
ATXN7, SORCS1, AUTS2, LRIG1, CNTN3, RRAGA, SCARNA8, PRICKLE2-AS3, RNU6-16P, NELL1, MIR4473, C11orf58, MIR491, MIR4474, RPS6, ACER2, SYNPR-AS1, MLLT3, SPATA18, JAK2, DCUN1D4, PLIN2, HAUS6, PSMD6-AS2, MAGI1,
GXYLT2, PPP4R2, SLC25A26, PSMD6, PRICKLE2-AS2, ADAMTS9, LINC00994, PRICKLE2-AS1, MIR3152, PLEKHA7, SHQ1, DENND4C, TAFA4, SUCLG2, MIR1284, SLC24A2, RYBP, PDZRN3, PROK2, GPR27, EIF4E3, DISC1, PRICKLE2, TTC39B, LOC389705,
PSIP1, STK32B, MIR3136, TMF1, CSNK2A3, ADAMTS9-AS2, TSNAX-DISC1, CCDC171, CER1, ADAMTSL1, NFIB, ECE1, SNAPC3, FOXP1, GRM1, UBA3, EOGT, TAFA1, FRMD4B, SOX6, LINC00583, FREM1, LUZP2, CALCB, DMAC1,
ARL6IP5, LMOD3

Low copy number (195):
COL8A1, PIAS1, FLT4, RMI1, MBP, ZFHX3, DMXL1, MAP7, PLA2G4F, FRMD4A, DCDC2, DNAH10, ZNF595, SCN7A, SLC7A5, CLIC5, STRN, HEATR5B, NR3C2, TTC21B-AS1, LOC100506124, TTC21B, ZNF718, LINC00301, SLC25A18,
NOS3, SLC16A9, RGPD3, ST6GAL2, RGPD4-DT, ARSB, KATNAL2, RGPD4, SLC5A7, SLC6A10P, PCSK5, GALNT3, PLGLA, ECRG4, LINC01102, PANTR1, LINC01114, POU3F3, CCNE1, MIR4267, CCDC138, SULT1C2, MIR4265, SH3RF3-AS1, MIR4266,
SEPTIN10, SOWAHC, DPP4, GCA, FAP, GCG, MARCHF4, AMPH, TRPC5, LINC01106, TGFBRAP1, GPR45, TSLIG2, MRPS9, FHL2, MTLN, SULT1C3, GCC2, RANBP2, SULT1C5P, SULT1C4, SNORA70F, IFIH1, PSMD14, UXS1,
SCN2A, TAFA2, MYO9A, MALL, LOC285000, HLA-J, ACVR1, ERMN, NR4A2, GPD2, SLC38A11, GRB14, SCN3A, SLC4A10, MIR4785, SCN1A, DAPK1, BUB1, TNFAIP8, RIMS2, UPP2, CYTIP, ACVR1C, LIMS1, WDSUB1,
COBLL1, TBR1, LOC100507334, SLIT1, FIGN, CCZ1, AGBL1, GALNT5, SCN9A, PALM2AKAP2, MAPT, CD302, KCNH7, XIRP2, MARCHF7, ERBB2, CCDC148-AS1, BIN1, SH3RF3, PDE4B, ARL6IP6, LOC100144595, LOC100287010, HCG9, PKP4,
ITGB6, RBMS1, TNFAIP6, NMI, RBM43, MIR4773-2, ARL5A, MIR4773-1, RIF1, RPRM, STAM2, SPANXA2-OT1, POLR1HASP, EDAR, TANK, SLC25A33, MOSPD2, FANCB, LY75-CD302, LY75, LMTK2, CCDC148, MMADHC, BANP, KIF5C,
YY1P2, TRAPPC9, PLA2R1, RND3, CSRNP3, EPC2, PRPF40A, BAZ2B, DAPL1, NXPH2, LYPD6, FMNL2, PABPC1P2, KYNU, KCNJ3, CLSTN1, ZEB2-AS1, TG, SPOPL, NPHP1, CACNB4, ZEB2, HNMT, ACVR2A, ORC4,
TMEM132B, TEX41, ACOXL, LINC00273, EXOC3-AS1, QTMAN, CYP2A6, SLC9A3-OT1, EXOC3, ARHGAP15, MIR4456, SLC9A3, GRK2, KDM2A, PBX1, LRP1B, HLA-A, PDCD6, AHRR, DEFB134
